Set: cyclin d1-cdk4 complex
Species: Homo sapiens
Database: Harmonizome dataset COMPARTMENTS Text-mining Protein Localization Evidence Scores
Description: A protein complex consisting of cyclin D1 and cyclin-dependent kinase 4 (CDK4). Cyclins are characterized by periodicity in protein abundance throughout the cell cycle. Cyclin-dependent kinases represent a family of serine/threonine protein kinases that become active upon binding to a cyclin regulatory partner. (Gene Ontology, GO_0097128)
Set type: cellular component
Association: protein-cellular component associations from automated text-mining of biomedical literature
Measurement: association by text-mining

Genes (38):
CDK4, CCND1, CDK2, CDK6, CDKN1A, CDKN2A, CDKN1B, CCND3, RB1, CDK7, TRIM3, AK6, SERTAD1, E2F4, CDKN2B, E2F1, HRAS, PCNA, TP53, CDKN1C, ID2, CDC25A, CCNE2, CCND2, CIRBP,
ID1, CCNH, CYFIP2, POLDIP3, KAT2A, GSK3B, CCNB1, CCNE1, AKT1, CDK1, PDHX, ERBB2, EIF4EBP1
